Organism: Homo sapiens
Source: ChEA3 tissue library, prostate
Content: genes co-expressed with the factor in samples of this tissue

Co-expressed genes (300):
GDAP2, FOXJ3, EPS15, ZYG11B, ZMYM4, TM2D1, ZFYVE9, S100PBP, ANKRD13C, MYSM1, ZNF644, DNAJC16, HNRNPR, SLC30A7, SFPQ, TRIM33, USP33, ZMYM6, RLF, CEPT1, SRSF10, RBMXL1, EEIG2, ANGEL2, EVI5,
MTF2, PTBP2, EYA3, FUBP1, TUT4, RBM15, MIER1, EFCAB7, OMA1, ZNF326, SNIP1, SYDE2, PRKAA2, SIKE1, ZMYM1, GPBP1L1, USP24, TRMT13, PRPF38A, SLC35A3, OTUD3, MCM9, FGGY, NOL9, CLCC1,
DPH6, USP15, PDIK1L, RP11-386I23.1, RSBN1, TOGARAM1, SEPTIN14, PNRC2, HDIP1, AK9, ZNF33B, USP48, RAVER2, ZRANB3, DDI2, MIGA1, AKR7L, NAA25, DR1, FPGT, SPATA6, ZBTB37, DNAJC24, AC000367.1, MAN1A2,
FPGT-TNNI3K, FMO5, CDC14A, GOLGA2P11, DNAI4, PKN2, ST7L, TCEANC2, AGO1, TRDMT1, ZNF697, ZNF678, LZIC, RUFY2, CCDC7, TTLL7, ZNF527, TYW3, ZNF85, AGO3, MASP2, ZFP30, ANGPTL3, GNAI3, LIN28A,
STXBP3, SLC24A2, GPHRB, KLHL27, SPAG17, OPRD1, SLC16A4, MAGI3, ZNF283, GMEB1, PUS7L, TRIT1, ZNF780A, EFCAB14, ATG4C, BTBD8, ZFP69B, MRE11, TSLIG1, HAUS3, CSMD2, TRAPPC3L, DCDC2B, MORN1, PIGB,
RP11-157K17.5, ZNF124, DELEC1, ZRANB2, DDX20, ITGB3BP, MCOLN2, PGBD2, PFN1P2, RP11-767N6.2, RNPC3, CMPK1, PPP2R3A, FAM76A, TBC1D12, RP11-486B10.4, TMEM236, BTF3L4, LHFPL5, HNRNPA1P68, ZNF234, SPATA1, AGL, DNAH14, POC1B,
NPAT, ZFAND4, ZSCAN20, MED17, SERPINA10, ZFP69, SRSF4, IFT25, MMS22L, CCDC171, GNL2, TTC34, RC3H1, EIF4G3, HP1BP3, AC090154.1, FRRS1, CFAP276, SGIP1, CFAP74, ZNHIT6, COA7, TRPM7, PUM1, ERICH3,
SLC5A9, ORC2, HMGB3P9, ST8SIA5, RPS15AP10, ZNF225, AK5, AL596220.1, LRRC40, DFFB, RP11-231P20.2, TSSK3, CHRM5, MAS1, IQCC, TRIP11, RP11-58A11.2, RP11-169L17.3, SLFNL1, LIN7C, RGR, EXTL2, CCDC28B, ALG14, PPIP5K2,
UBE3D, AC008914.1, RP11-490K7.4, ZNF37A, KIN, PAFAH2, HOOK1, MDS2, CCDC186, KCNA2, EPB41, CTD-2192J16.17, RHD, AGMAT, IL23R, ZSWIM5, ZNF675, ARSG, DHDDS, FBXO42, ZNF215, TEX38, RP11-453N18.1, CYP4Z1, CFAP107,
MACO1, THAP6, TNFRSF9, SLC35E2A, NSUN4, SYT6, FBXO48, GIN1, RHBG, BCL2L15, TEX35, PHTF1, ZNF568, RWDD3, RSPO1, PLPPR4, ZYG11A, MGA, IRAK1BP1, SPATA6L, TMC2, GALR1, OSBPL9, IL12RB2, SNX18P3,
ZNF37BP, ZNF441, DRAXIN, RAB42, CATSPERB, ZNF566, ANKRD13C-DT, MCOLN3, HEMK2, HCRTR1, PLA2G2D, CFAP57, DNTTIP2, ALG10B, ZNF684, ESRRG, STPG1, CCDC30, ZBTB40, ZNF480, CCDC163, COL24A1, USP37, ZNF33A, RBBP4,
RP11-244H3.4, SLC1A6, ASB4, SLC35D1, CCDC144CP, SLC30A2, TLCD4-RWDD3, RP11-454F8.2, RSRP1, PATJ, FER, SPATA17, FTH1P1, BRWD1, AFG2A, MOGAT3, RP11-345P4.6, KCNA3, ICE2, PIK3C2A, NPAP1, KRABD5, PDE6A, POU5F2, AC008759.1

Transcription factor: ZZZ3 (zinc finger ZZ-type containing 3)
